# Avascular necrosis of the capital femoral epiphysis

Organism: Homo sapiens
Source: DisGeNET, all sources
Class: Disease or Syndrome

Score 0.1 to 0.3 (19):
- CREBBP (CREB binding lysine acetyltransferase)
- ATP7A (ATPase copper transporting alpha)
- COL1A1 (collagen type I alpha 1 chain)
- COL1A2 (collagen type I alpha 2 chain)
- COL2A1 (collagen type II alpha 1 chain)
- COMP (cartilage oligomeric matrix protein)
- DVL1 (dishevelled segment polarity protein 1)
- DVL3 (dishevelled segment polarity protein 3)
- EP300 (EP300 lysine acetyltransferase)
- EXT1 (exostosin glycosyltransferase 1)
- FZD2 (frizzled class receptor 2)
- TRPS1 (transcriptional repressor GATA binding 1)
- WNT5A (Wnt family member 5A)
- ADAMTS2 (ADAM metallopeptidase with thrombospondin type 1 motif 2)
- INPP5K (inositol polyphosphate-5-phosphatase K)
- UFSP2 (UFM1 specific peptidase 2)
- TRPV4 (transient receptor potential cation channel subfamily V member 4)
- SIL1 (SIL1 nucleotide exchange factor)
- SLC2A10 (solute carrier family 2 member 10)

Score below 0.1, mostly text-mined (4):
- F5 (coagulation factor V)
- MTHFR (methylenetetrahydrofolate reductase)
- NR4A3 (nuclear receptor subfamily 4 group A member 3)
- SRCAP (Snf2 related CREBBP activator protein)

UMLS: C1442965
